ZNF271
Homo sapiens, miEAA, NPInter mature

microRNAs (34):
hsa-miR-155-3p, hsa-miR-92a-1-5p, hsa-miR-139-3p, hsa-miR-365a-3p, hsa-miR-219a-5p, hsa-miR-367-3p, hsa-miR-429, hsa-miR-135b-5p, hsa-miR-129-5p, hsa-miR-216a-3p, hsa-miR-27b-3p, hsa-miR-296-3p, hsa-miR-25-3p, hsa-miR-199a-5p, hsa-miR-506-3p, hsa-miR-218-1-3p, hsa-miR-5195-3p, hsa-miR-33a-3p, hsa-miR-655-3p, hsa-miR-92b-3p, hsa-miR-3064-3p, hsa-miR-221-3p, hsa-miR-199b-5p, hsa-miR-1251-5p, hsa-miR-363-5p,
hsa-miR-200a-5p, hsa-miR-127-5p, hsa-miR-145-3p, hsa-miR-379-3p, hsa-miR-365b-3p, hsa-miR-340-5p, hsa-miR-141-3p, hsa-miR-374c-5p, hsa-miR-499a-3p
